TORC2 complex binding
Rattus norvegicus, Gene Ontology annotations

Binding to a TORC2 complex.

Identifier: GO:1904841
Synonyms: rapamycin and nutrient-insensitive TOR complex binding; TOR complex 2 binding; TORC 2 complex binding; TORC2 binding
Parent terms: is a protein-containing complex binding
Aspect: molecular function
Evidence codes: IEA electronic annotation; ISO sequence orthology; ISS sequence or structural similarity

Genes annotated directly (2):
- Rpl23a (ribosomal protein L23A): enables, ISS; ISO
- Sirt6 (sirtuin 6): enables, IEA; ISO

Genes annotated directly: enables, ISO (7):
- Akt1 (AKT serine/threonine kinase 1)
- Armh4 (armadillo-like helical domain containing 4)
- Nckap1l (NCK associated protein 1 like)
- Rpl23al1 (ribosomal protein L23A like 1)
- Rpl23al6 (ribosomal protein L23A like 6)
- Rpl23al7 (ribosomal protein L23A like 7)
- Rpl23al9 (ribosomal protein L23A like 9)
